human gammaherpesvirus 4: curated Gene Ontology annotations
Source: UniProt-GOA
Evidence codes: IPI physical interaction

protein binding (molecular function, GO:0005515)
- BBLF1 (Cytoplasmic envelopment protein 3): enables, IPI with UniProtKB:P0CK55 PMID:19730696
